Organism: Mus musculus
Source: RegNetwork

Targets (37):
Arid1a, Arid1b, Ccna2, Ccnd1, Cdk1, Cdk2, Cdkn1a, Cul1, Dhfr, Dyrk1a, E2f1, E2f5, H3c10, H3c11, H3c7, H3c8, H3f3a, Ldha, Lin37, Lin54, Lin9, Mybl2, Myc, Ndn, Npat,
Pcna, Rab3gap1, Rb1, Rbbp4, Rbl1, Rbl2, Skp2, Smad2, Smad3, Smad4, Tfdp2, Top2a

Regulator: E2f4 (E2F transcription factor 4)
